# Myeloid Leukemia

Organism: Homo sapiens
Source: Harmonizome dataset DisGeNET Gene-Disease Associations
Set type: disease
Association: gene-disease associations curated from genetic association studies
Measurement: genetic association by data aggregation from genome-wide association and other genetic association studies

A leukemia that is located_in myeloid tissue. (Human Disease Ontology, DOID_8692)

Genes (1205):
XCL1, PPP1R1A, PTPA, AHSA1, RIPK1, SPRED2, PTPN11, PMAIP1, GINS2, DEFA1B, ATG4B, DUSP7, TICAM2, TAL1, NPM1, RFX3, HAP1, HINT1, ELN, TRPA1, TERT, EIF4E, HEXIM1, RARA, YY1,
SMARCB1, USF2, MMP11, BRAF, SUB1, MEIS1, PRDM16, BCL2, IKZF1, HMMR, MPP1, CDK4, TRIB2, WAS, HOXA10, PI4K2B, FAM168A, CDKN1A, NUP43, RASA1, PTK2B, CCL3L1, HOXA13, AGER, IL4,
PPP1R3A, POM121, LAMA1, GAS2, KDM5A, CD177, HOXA5, LMNA, POTEF, SCLY, ICMT, AGO2, MVD, BCAT1, ADAR, RALGAPB, TAT, SRY, LCK, EPHB2, ATM, CXCL10, NCR3, SLC12A9, H4C4,
PROM1, RALA, GFI1B, CD14, ANXA5, SET, GSKIP, MAGEB2, DRC9, DUSP1, MCM8, HOXC4, CDH13, PAX5, TP53, HMGCLL1, GSTT1, CDK6, ALDH1A1, TIMP1, PRKAA2, RASGRF1, STAT6, ERBB2, PAK3,
RNF217, BMP4, MLLT10, GABPA, CYP2B6, AKT1, DCAF1, H4C6, CCR7, PTPN1, IL32, GAPDH, CBX1, DVL1, PRRX1, WDR11, PKM, ERG, HMGB1, TMED7, IFNA2, SSX2, CYP3A4, PRKCA, CUEDC2,
HLA-C, NR4A3, ATF3, CASP10, IFNB1, NUDCD1, SEPTIN5, ISG20, NFE2L2, SOAT1, UNG, FOXM1, NFKBIA, CD5L, MTSS1, PTH, LMNB2, SMAD4, CSF1, HSPA5, NRP1, ABCB5, JAK1, CD68, HTN3,
POLD4, BID, LEF1, IRF8, RNF19A, PIK3CD, TP73, SCT, AURKA, CHORDC1, ZNF224, SPANXA1, PRAM1, IFIT2, ROS1, NR1I2, RANGAP1, DYNLL1, IL2RA, EBP, JUNB, HSPB8, CIB2, CDC23, NKG7,
FLT1, GDE1, DNTT, BMAL1, NR0B2, SELL, ETV6, ITGA2, CD6, NGF, TNFRSF1B, HLA-DPA1, TGFBR2, HOXD13, TGM2, SLC22A17, DDX41, TFAP2A, SMC3, CCL3, RNF139, HLA-B, TRIM22, CHEK1, KMT2A,
IL17A, NCAM1, PCYT1A, CDA, CD69, CSF1R, CXCL8, MAPK3, PLXNA1, GSK3B, PSIP1, HERPUD1, IFNA13, B2M, CD44, PIAS4, MAPK8, SNAP25, ASRGL1, LIF, IRF4, MPL, NPY, GPRC5A, HOXA4,
XPO1, CD33, TMED7-TICAM2, PER3, SKI, H4C5, PAK1, MYB, ADIPOR2, CLEC12A, AKAP12, CCK, MAPK1, SPP1, HPSE, ALOX5, H4C9, GLRX, AGO1, EGR1, MAP2K7, MSC, FGFR4, TCL1A, MS4A1,
FCAR, CA9, GUSB, STAP2, KPNB1, P2RX3, CDKN2B, WIF1, KIR2DS3, HLX, FZD4, LTC4S, CYLD, HRAS, P2RY2, AGFG2, INPPL1, F2R, SPI1, AHR, IFNA1, CDKN1C, BASP1, FUS, BCL2L11,
ANPEP, DNMT3B, CUX1, CRY2, MAP3K5, GADD45B, EN2, MCL1, ENPEP, FGFR1, GAS6, WWOX, SMAD6, ALB, BAGE, ARHGEF1, H4C16, WLS, ERCC2, CRISPLD2, CEACAM4, IDH2, IDH1, PTPRF, TRIB3,
PARP1, HLA-DRB1, TWIST1, PTTG1, IL23A, DNMT3A, GCA, APAF1, F9, PDLIM4, SLC25A3, EPS8, SLC19A2, ABR, FRAT1, ZAP70, AGPAT2, CR1, KMT2B, SGSM3, CRYZ, P2RY1, CTLA4, STAT3, SACK1B,
RBM45, NQO1, G6PD, CCDC28A, REN, SPANXA2, RHD, CASP1, RIN1, IFNA17, SIRT1, LMO2, CASP3, IRF2, HNF1A, LTA4H, USP7, BRCA1, MTOR, EIF3B, IFNG, EZH2, IL17RB, H4C1, DLEC1,
IL13, CD7, FOSB, NF1, MLLT1, PLK1, CTSB, TPP1, PMP22, FGF1, MLLT11, AXIN2, CSF3, RNASE3, GZMH, CNTNAP1, P2RX6, IFNAR2, TCF3, KRAS, TKTL1, ZFX, GHRH, ARRB2, NPPA,
MN1, BAX, DOK2, HLA-DRB4, PTPN2, ITGAM, CAT, AQP5, MAMDC2, MUC1, MMP8, THAP11, TACR1, TXN, CD55, SOS1, DEK, HOXC5, TTN, DACH1, ITCH, RASSF1, VEGFA, CCND2, HOXA9,
AGFG1, HDAC1, KIR2DS5, RAB40B, STAT1, EIF4G2, TNFRSF11B, CLOCK, PLEKHG2, FAS, BMI1, MAFF, KDR, EIF3A, PDCD5, SOCS1, PSMB2, BRAP, KDM3B, KMT5B, LGALS3, ATP5F1E, PRAME, PIK3CA, DNAJC2,
H4C14, RAC1, MYCN, BECN1, POLB, CSF3R, LCN2, NME1, PTGS1, STAT2, BLZF1, JAG1, GLIPR1, CTDSPL, PICALM, SEPTIN10, RUNX1, GSTP1, CEBPZ, SPHK1, BIK, LHX4, FZD7, ITGAL, FANCB,
FN1, SKP2, ABCA4, E2F3, POU2F1, SFRP1, GAB2, FSCN1, HIC1, P2RX1, P2RX5, NOTCH2, DVL3, L3MBTL1, CEBPA, KLF4, CALM1, FGF2, MYH11, HLA-A, IL1RAP, CDKN2A, GSTM1, FAP, LASP1,
IL18R1, FCGR3A, PDGFRA, POLE4, DERL1, IGF1R, CARD8, TNFRSF10A, DIABLO, SLCO1A2, NAT2, DDIT3, CCNA1, CAV1, IRF5, GYPE, CDCP1, CDH1, ABCC2, LGALS9, LDLR, ARG2, CRK, PTPN6, CXCL12,
VIP, XRCC1, SETMAR, OAZ1, HSP90AA1, RBP2, CD24, DLX4, RTL3, PTBP2, HNRNPA2B1, HCLS1, RNASEL, CRY1, HSPB3, SALL4, H4C11, PPARD, GATA1, TKT, MAPK9, CTDSP1, TIE1, DIDO1, MRPL28,
KMT2C, TIMP2, CNBP, NRP2, CD9, SIAH2, FUBP1, B3GAT1, JAK2, BCL2L1, BCL11A, FDXR, UGT1A4, QRSL1, ADORA1, HSPA4, CD1C, GYPB, BMS1, KLRC1, BIRC6, ABL1, ADIPOQ, METTL3, MLH1,
STIM2, GP1BA, STAT5A, HOXB1, TBX5, SRPK1, AXL, FUT1, CEBPB, PORCN, PEG10, YWHAH, PSMD9, XRCC5, CT55, TRH, CYP2D6, WT1, USP10, DUSP12, SLC22A1, RTL1, PF4, IRS2, PCBP2,
PON1, WNT2, PRDX5, IGF2, HDAC2, IGF1, LOC102724334, MAPK7, CD19, CRP, ATXN1, OSCP1, MEFV, SYK, TYR, GORASP1, CCL2, TET2, ACACA, THBS2, PECAM1, CITED2, CHPT1, CTAG1A, H4C13,
TBC1D9, H2BC12L, HNRNPK, VPREB1, SMC1A, IL1B, NXT1, FOXC1, P2RX7, TNFSF10, FHIT, EPHA8, ALPP, PIM1, IGH, FASLG, ABCC6, DOK1, CD274, CREB1, CTSL, KIR3DL2, PCM1, PACC1, SYNCRIP,
SPRED1, KHSRP, TNFRSF8, OSBP2, FUT4, HAVCR1, AURKB, FLT3, PMPCB, NR5A2, KIF20A, H2AX, PPIG, SOCS2, CD247, PNKD, YAP1, IMPA1, PIK3R3, TCIM, MAP6, SNAP91, TLCD3B, IL10, IL1A,
RPS27A, CD86, IRF1, TPI1, TFRC, LIG3, ESR1, ETNK1, ITGB3, ELANE, HSPB2, CBX3, IRS1, P4HB, H4C12, PTPRC, MGST2, ARG1, FURIN, PTEN, PTPRG, TRADD, TCF7, KIR3DL1, ABCB6,
KRT31, STMN1, ING1, EXOSC5, NR3C2, CYP26B1, TEK, CAVIN1, F13B, SUZ12, CDK2, ABCA3, TNFRSF10B, PACRG, ESPL1, RMND1, WNT5A, LOC101929726, SETD2, F3, PDGFB, SRL, NFKB1, PFKFB3, EPHA3,
AKR1B1, HSPG2, RAD21, CREBBP, LBR, H4C2, ARHGEF5, IL11, ADA2, AGR2, GNL3, NEDD9, TBCC, LTF, MAP2K1, INPP5D, AFDN, NTRK1, SLCO1B3, KMT2E, DEFA1, RAC2, NUP214, BSPH1, KRT7,
CD59, PIK3CG, EPO, PSMD4, ALCAM, PTN, LRPPRC, PRKCH, ICAM1, BCL10, TP53BP1, TCF4, NLRP1, SOCS3, GYPA, IFI27, ANGPT1, HOXC6, CIAPIN1, DLC1, ATG2B, IL18, TOB1, BAP1, SOX6,
CALM3, DNM2, COL18A1, MAGT1, ADA, SSRP1, MARCKSL1, PRMT5, P2RX4, AQP9, PPFIA1, S100A6, HMGA2, BRCA2, SARDH, CES2, WRN, SYCP1, CBY1, CCL3L3, NCR1, GSTK1, BGLAP, SIX1, ABCC1,
PBX1, CBL, CEACAM5, H4C8, MYC, MAPK14, HLA-DQB1, RPL10, IL7, ETS2, SFRP2, UGT1A1, LEPR, PRKAA1, PCNA, NUMB, HBG2, MOS, CBFB, SYT1, TFR2, RGS6, HPRT1, PRKN, PEBP1,
TTR, GPI, PER2, ALPI, SMAD1, LTB4R, MXD1, PGP, CDKN1B, ORC5, LTA, CDX2, TYMS, MECOM, TGFB1, PRKAB1, HGF, E2F1, HOXA11, SELE, HPGDS, MMP14, HP, TAFAZZIN, DNMT1,
RTEL1, LTB, SCPEP1, KMT2D, ST7, TCN1, PRTN3, SULT4A1, SMR3B, MAP3K8, PTPRU, RPAIN, BIRC3, F13A1, PSMB6, THBS1, CD27, BCL11B, CD40, EBI3, CALM2, FGFR3, EVPL, SETBP1, CHEK2,
KIR2DS2, ARSF, PSMD12, DCDC2, FGF13, COMMD3-BMI1, PML, ZNF704, HTN1, PPARG, CYP1A1, NDRG2, NELL2, OPN1SW, GOLGA4, PRDM2, CYP2C8, CALR, PRDX2, BRD2, KLRK1, PPP2R5C, PRKCB, STIM1, CHUK,
IRAG1, MME, MICA, SYCP3, FGF4, AR, UGT1A10, CCL19, EBF2, ZNF423, IAPP, CD47, SIGLEC7, CBX5, JAK3, MEF2C, PPBP, CTAG1B, DCC, SERBP1, ST3GAL1, RERE, CST3, PLIN2, MMP9,
TNF, FCGR3B, B4GALT1, ADIPOR1, DCTN6, HDLBP, POU5F1B, TLE4, ZHX2, PTP4A3, IFNAR1, PER1, MSR1, PRRT2, ULK1, RNF213, HLA-DMA, TIMELESS, ODC1, COBLL1, PVR, FANCD2, H4C15, TNFRSF1A, ABCB1,
SEMG1, MTTP, FBXW11, HNRNPDL, RGPD2, XBP1, ARHGAP24, EIF4A2, CD2, SLC26A11, CCL21, PPARGC1A, ITGB2, AMN, XK, SOD2, PTK7, CDKN2D, GSTM2, FCER1G, VANGL2, PTHLH, GEM, RRM2, GADD45A,
GZMB, HSPA8, GRB2, LYN, MCPH1, PIK3CB, NLRP3, BCL6, HK2, RTL4, REG1A, MDM2, POLDIP2, KCNK5, UGT1A8, NMU, MARCHF3, TMEM132D, NME2, SPAG9, EGF, KIR2DL5B, DECR1, MLF2, MTHFR,
GFI1, SF3B1, CYSLTR1, HLA-G, IL2, GPX3, TPO, CTNNB1, CAMK2G, THY1, NRBP1, RPS6KB1, GEMIN4, BTG1, GJB2, HDAC9, MPO, CES1, JUN, SLC22A4, STAG2, BCR, CD226, MNX1, HIF1A,
RAD51, ADM, SMARCD2, NUP98, STAT5B, RET, HNRNPA1, PDGFRB, ATN1, RASEF, RUNX3, DAPK1, FUT8, FOLR2, LARGE1, SELP, MRC1, CRKL, NCSTN, ST8SIA4, CCND1, RAN, HDC, PDCD4, DDX43,
TCL1B, SMAD2, FES, HBG1, EIF4EBP1, FIP1L1, EPHB4, NOTCH1, ZNRD2, ORM1, NPPB, BMP1, EIF4A1, FOXO3, MDM4, CD163, GATA2, XIAP, CYBB, POU5F1, DYRK2, RUNX1T1, SPARC, BIN1, PLSCR1,
UGT1A6, KRT20, POLG2, IL24, CDC42, ABL2, MAFG, KITLG, EGFR, AHI1, WDR20, UGT1A7, LILRB1, ATG5, SH2B3, CMTM5, IL2RB, FBXW7, CCN1, SOX4, CALCA, HMOX1, TBXA2R, AKR1C3, CDKN2C,
ALK, HLA-DPB1, EP300, RPL22, VIM, XRCC6, FOS, P2RX2, EPAS1, HLA-DOA, NUP160, BACH2, GRAP2, RAF1, GSPT1, RBM15, KLK3, SFTPA1, ASS1, CIB1, A2ML1, BLK, DLL1, NUDT21, PIK3C2A,
CIP2A, ZMYND11, KIR2DS1, ELP2, CYP3A5, SRC, CD1A, CDH2, ALOX15, PDLIM5, MSI2, LEP, BIRC5, MRTFA, PLCD1, H4C3, MMP2, HSPB1, DPP4, ADAM8, CCN3, EDNRB, TRIB1, TOP2B, NOX1,
BSCL2, ATP6AP1, MBD2, DHDDS, IL3, CXCR4, OLFM4, MSH3, SFXN1, RELA, KIR2DL2, TNFRSF9, PTCH1, NME1-NME2, SLC47A1, HLA-DRB3, CLIC4, IL6, SMAD5, KIT, NANOG, FBN2, NRAS, SRSF2, CD34,
ST8SIA1, PTGS2, THPO, GUCA1B, ETS1, TRIM63, IL3RA, SLC22A5, NECTIN2, LAG3, GPR180, DDX10, ACTB, SGMS1, FECH, ERN1, USP22, ACE, SCYL1, ITGA4, CCND3, KIR2DS4, FOXH1, ABCG2, CFLAR,
HES1, HMBS, SRSF1, LTB4R2, JUND, CSF2, ABO, EPCAM, FOXO1, AIMP2, ZMPSTE24, PRKD2, IL5, SLCO6A1, AICDA, SIPA1, TRAF6, WNK1, CCL16, CD38, KLRC4-KLRK1, TERF1, GH1, ARHGAP26, THOC5,
ABI2, SPX, AK1, ASXL1, HSPA9

Link: https://www.disgenet.org/browser/0/1/0/C0023470
